Organism: Homo sapiens
Source: Probes & Drugs

Targets (5):
- DRD5 (dopamine receptor D5): biochemical pActivity 7.29
- DRD2 (dopamine receptor D2): biochemical pActivity 7.29
- DRD3 (dopamine receptor D3): biochemical pActivity 7.29
- DRD1 (dopamine receptor D1): biochemical pActivity 7.29
- DRD4 (dopamine receptor D4): biochemical pActivity 7.29

Compound: PD129880
